Gene set: TG(20:4(5Z,8Z,11Z,14Z)/24:0/20:4(8Z,11Z,14Z,17Z))
Species: Homo sapiens
Database: Harmonizome dataset HMDB Metabolites of Enzymes
Link: http://www.hmdb.ca/metabolites/HMDB54084
Set type: metabolite
Association: protein-metabolite associations by manual literature curation
Measurement: association by literature curation

Genes (34):
APOA4 LIPA DGAT2 PNLIPRP2 CPT2 APOE MTTP APOA5 CD36 CPT1A CES1 CEL APOA1 LIPG SLC27A1 PLB1 DGAT1 PNLIP MOGAT3 CETP PNPLA4 P4HB LIPC LIPE PNPLA3
MGLL LPL MOGAT2 LIPF PNLIPRP1 APOC3 CPT1B MOGAT1 APOB
